Neurocutaneous Syndromes
Homo sapiens, DisGeNET, all sources

UMLS: C0265316
Class: Disease or Syndrome

Score 0.3 or more (1):
- RHOA (ras homolog family member A)

Score below 0.1, mostly text-mined (27):
- TSC1 (TSC complex subunit 1)
- ALDH3A2 (aldehyde dehydrogenase 3 family member A2)
- GNAQ (G protein subunit alpha q)
- HRAS (HRas proto-oncogene, GTPase)
- NF1 (neurofibromin 1)
- PIK3CA (phosphatidylinositol-4,5-bisphosphate 3-kinase catalytic subunit alpha)
- PIK3CB (phosphatidylinositol-4,5-bisphosphate 3-kinase catalytic subunit beta)
- PIK3CD (phosphatidylinositol-4,5-bisphosphate 3-kinase catalytic subunit delta)
- PIK3CG (phosphatidylinositol-4,5-bisphosphate 3-kinase catalytic subunit gamma)
- ALDH18A1 (aldehyde dehydrogenase 18 family member A1)
- TSC2 (TSC complex subunit 2)
- ABCA4 (ATP binding cassette subfamily A member 4)
- AKT1 (AKT serine/threonine kinase 1)
- KRIT1 (KRIT1 ankyrin repeat containing)
- AP1S1 (adaptor related protein complex 1 subunit sigma 1)
- CSF2 (colony stimulating factor 2)
- MTOR (mechanistic target of rapamycin kinase)
- GNA11 (G protein subunit alpha 11)
- LAMC2 (laminin subunit gamma 2)
- MEF2C (myocyte enhancer factor 2C)
- RASA1 (RAS p21 protein activator 1)
- VHL (von Hippel-Lindau tumor suppressor)
- WT1 (WT1 transcription factor)
- IKBKG (inhibitor of nuclear factor kappa B kinase regulatory subunit gamma)
- SNAP29 (synaptosome associated protein 29)
- PIGL (phosphatidylinositol glycan anchor biosynthesis class L)
- POSTN (periostin)
